Organism: Mus musculus
Source: Gene Ontology annotations
Aspect: cellular component
Evidence codes: IBA biological aspect of ancestor; IEA electronic annotation; ISO sequence orthology; ISS sequence or structural similarity

Genes annotated directly (3):
- Sec23a (SEC23 homolog A, COPII coat complex component): located in, IEA; ISO
- Slc30a5 (solute carrier family 30 (zinc transporter), member 5): located in, ISS; IEA; ISO
- Sec22b (SEC22 homolog B, vesicle trafficking protein): is active in, IBA | located in, IEA; ISO

Genes annotated directly: located in, IEA (17):
Stx17, Sec31a, Sec24a, Sec24d, Sec23ip, Srebf1, Pef1, Sec23b, Srebf2, Vma21, Sec24c, Pdcd6, Sec31b, Scap, Sec13, Sec24b, Tmed7

Genes annotated directly: is active in, IBA (6):
Vti1a Sec16b Vti1b Sec16a Gosr2 Uso1

Further genes annotated to more specific terms (4):
Sar1b, Klhl12, Sar1a, Cideb

GO term: ER to Golgi transport vesicle membrane
The lipid bilayer surrounding a vesicle transporting substances from the endoplasmic reticulum to the Golgi.
Identifier: GO:0012507
Synonyms: COPII coated vesicle membrane; endoplasmic reticulum to Golgi transport vesicle membrane; endoplasmic reticulum-Golgi transport vesicle membrane; ER to Golgi constitutive secretory pathway transport vesicle membrane; ER-Golgi transport vesicle membrane
Parent terms: is a transport vesicle membrane; is a coated vesicle membrane; part of COPII-coated ER to Golgi transport vesicle
Child terms with annotated genes: COPII vesicle coat (15)
